Disease: adult respiratory distress syndrome
Species: Xenopus tropicalis
Database: Alliance of Genome Resources disease annotations
Description: A respiratory failure that results from diffuse injury to the endothelium of the lung (as in sepsis, chest trauma, massive blood transfusion, aspiration of the gastric contents, or pneumonia) and is characterized by pulmonary edema with an abnormally high amount of protein in the edematous fluid and by difficult rapid breathing and hypoxemia.
Identifier: DOID:11394
Synonyms: Acute Respiratory Distress Syndrome; adult RDS; ARDS; ARDSs, Human; Human ARDS; non-cardiogenic pulmonary edema
Parent terms: is a respiratory failure; is a syndrome
Evidence codes: IEA electronic annotation

Associated genes (64):
- ambp (alpha-1-microglobulin/bikunin precursor): implicated via orthology, IEA based on AMBP (Hsa)
- bpi (bactericidal permeability increasing protein (provisional)): marker via orthology, IEA based on Lbp (Rno)
- bpi5 (bactericidal permeability increasing protein 5): marker via orthology, IEA based on Lbp (Rno)
- bpil (bactericidal permeability increasing protein like): marker via orthology, IEA based on Lbp (Rno)
- c3 (complement C3): marker via orthology, IEA based on C3 (Hsa)
- c3ar1 (complement C3a receptor 1): implicated via orthology, IEA based on C3ar1 (Rno)
- c5 (complement C5): implicated via orthology, IEA based on C5 (Rno) | marker via orthology, IEA based on C5 (Hsa)
- c5ar1 (complement C5a receptor 1): implicated via orthology, IEA based on C5ar1 (Rno)
- cxcl10 (C-X-C motif chemokine ligand 10): implicated via orthology, IEA based on Cxcl10 (Rno)
- cxcl2 (C-X-C motif chemokine ligand 2): implicated via orthology, IEA based on CXCL8 (Hsa)
- cxcl8a (C-X-C motif chemokine ligand 8a gene 1): implicated via orthology, IEA based on CXCL8 (Hsa)
- cxcl8a.2 (C-X-C motif chemokine ligand 8a gene 2): implicated via orthology, IEA based on CXCL8 (Hsa)
- cxcl8b.2 (C-X-C motif chemokine ligand 8b gene 2): implicated via orthology, IEA based on CXCL8 (Hsa)
- cxcl9 (C-X-C motif chemokine ligand 9): implicated via orthology, IEA based on Cxcl10 (Rno)
- edn1 (endothelin 1): implicated via orthology, IEA based on Edn1 (Rno) | marker via orthology, IEA based on EDN1 (Hsa), Edn1 (Rno)
- f3 (coagulation factor III (thromboplastin, tissue factor)): marker via orthology, IEA based on F3 (Hsa)
- gc (group-specific component (vitamin D binding protein)): marker via orthology, IEA based on GC (Hsa)
- hbe1 (hemoglobin subunit epsilon 1): implicated via orthology, IEA based on HBB (Hsa)
- hbe1.2 (hemoglobin subunit epsilon gene 2): implicated via orthology, IEA based on HBB (Hsa)
- hbg2 (hemoglobin subunit gamma 2): implicated via orthology, IEA based on HBB (Hsa)
- hmox1 (heme oxygenase 1): implicated via orthology, IEA based on HMOX1 (Hsa)
- hspa4 (heat shock protein family A (Hsp70) member 4): implicated via orthology, IEA based on Hspa4 (Rno)
- il10 (interleukin 10): marker via orthology, IEA based on Il10 (Rno)
- il1b (interleukin 1 beta): marker via orthology, IEA based on IL1B (Hsa)
- il9 (interleukin 9): marker via orthology, IEA based on IL9 (Hsa)
- lep (leptin): implicated via orthology, IEA based on LEP (Hsa)
- LOC100490663 (receptor-interacting serine/threonine-protein kinase 2): marker via orthology, IEA based on RIPK3 (Hsa)
- LOC100491968 (complement C3): marker via orthology, IEA based on C3 (Hsa)
- LOC100492134 (complement C3): marker via orthology, IEA based on C3 (Hsa)
- LOC100492966 (A.superbus venom factor 1): marker via orthology, IEA based on C3 (Hsa)
- LOC100494743 (intercellular adhesion molecule 5): marker via orthology, IEA based on ICAM1 (Hsa)
- LOC100494903 (intercellular adhesion molecule 5): marker via orthology, IEA based on ICAM1 (Hsa)
- LOC100495918 (C-type natriuretic peptide 1): marker via orthology, IEA based on NPPB (Hsa)
- LOC100496055 (pulmonary surfactant-associated protein D): marker via orthology, IEA based on SFTPD (Hsa)
- LOC100497748 (thrombomodulin): marker via orthology, IEA based on Thbd (Rno)
- LOC100497762 (complement C3): marker via orthology, IEA based on C3 (Hsa)
- LOC100497914 (complement C3): marker via orthology, IEA based on C3 (Hsa)
- LOC101734099 (complement C3): marker via orthology, IEA based on C3 (Hsa)
- LOC101735171 (hemoglobin subunit beta-2): implicated via orthology, IEA based on HBB (Hsa)
- LOC105946938 (interleukin-1 beta-like): marker via orthology, IEA based on IL1B (Hsa)
- LOC108646250 (complement C3): marker via orthology, IEA based on C3 (Hsa)
- lta (lymphotoxin alpha): implicated via orthology, IEA based on LTA (Hsa)
- mbl2 (mannose binding lectin 2): implicated via orthology, IEA based on MBL2 (Hsa)
- mfn1 (mitofusin 1): marker via orthology, IEA based on Mfn1 (Rno)
- mmp9.2 (matrix metallopeptidase 9 gene 2): marker via orthology, IEA based on MMP9 (Hsa)
- muc1 (mucin 1, cell surface associated): marker via orthology, IEA based on MUC1 (Hsa)
- mylk (myosin light chain kinase): implicated via orthology, IEA based on MYLK (Hsa)
- pdpn (podoplanin): marker via orthology, IEA based on Pdpn (Rno)
- pla2g2d (phospholipase A2 group IID): marker via orthology, IEA based on PLA2G2A (Hsa)
- ramp2 (receptor activity modifying protein 2): marker via orthology, IEA based on Ramp2 (Rno)
- ripk3l (receptor interacting serine/threonine kinase 3-like, gene 1): marker via orthology, IEA based on RIPK3 (Hsa)
- ripk3l.2 (receptor interacting serine/threonine kinase 3-like, gene 2): marker via orthology, IEA based on RIPK3 (Hsa)
- serpina3 (serpin peptidase inhibitor, clade A (alpha-1 antiproteinase, antitrypsin), member 3): implicated via orthology, IEA based on Serpina3n (Rno) | marker via orthology, IEA based on SERPINA3 (Hsa)
- serpine1 (serpin peptidase inhibitor, clade E (nexin, plasminogen activator inhibitor type 1), member 1): marker via orthology, IEA based on SERPINE1 (Hsa)
- sftpa (surfactant, pulmonary-associated protein A): marker via orthology, IEA based on SFTPA1 (Hsa)
- sftpb (surfactant, pulmonary-associated protein B): implicated via orthology, IEA based on SFTPB (Hsa)
- sftpc (surfactant, pulmonary-associated protein C): implicated via orthology, IEA based on SFTPC (Hsa)
- sod2 (superoxide dismutase 2): marker via orthology, IEA based on Sod2 (Rno)
- tbxa2r (thromboxane A2 receptor): implicated via orthology, IEA based on Tbxa2r (Rno)
- thbd (thrombomodulin): marker via orthology, IEA based on Thbd (Rno)
- tnf (tumor necrosis factor): implicated via orthology, IEA based on TNF (Hsa)
- tnfrsf1a (TNF receptor superfamily member 1A): marker via orthology, IEA based on TNFRSF1A (Hsa)
- XB5745823 (uncharacterized XB5745823): implicated via orthology, IEA based on HBB (Hsa)
- XB5952892 (uncharacterized XB5952892): marker via orthology, IEA based on SFTPD (Hsa)
